Organism: Homo sapiens
Source: Human Phenotype Ontology gene annotations

Genes with this phenotype in their diseases (22):
- BAP1 (BRCA1 associated deubiquitinase 1): BAP1-related tumor predisposition syndrome (OMIM:614327, 1/8)
- BRAF (B-Raf proto-oncogene, serine/threonine kinase): lung cancer (OMIM:211980)
- CASP8 (caspase 8): lung cancer (OMIM:211980)
- CDKN2A (cyclin dependent kinase inhibitor 2A): Adrenocortical carcinoma (ORPHA:1501, frequent)
- CTNNB1 (catenin beta 1): Adrenocortical carcinoma (ORPHA:1501, frequent)
- CYP2A6 (cytochrome P450 family 2 subfamily A member 6): lung cancer (OMIM:211980)
- EGFR (epidermal growth factor receptor): lung cancer (OMIM:211980)
- ERBB2 (erb-b2 receptor tyrosine kinase 2): lung cancer (OMIM:211980)
- ERCC6 (ERCC excision repair 6, chromatin remodeling factor): lung cancer (OMIM:211980)
- FASLG (Fas ligand): lung cancer (OMIM:211980)
- IRF1 (interferon regulatory factor 1): lung cancer (OMIM:211980)
- KRAS (KRas proto-oncogene, GTPase): lung cancer (OMIM:211980)
- MAP3K8 (mitogen-activated protein kinase kinase kinase 8): lung cancer (OMIM:211980)
- NDUFAF6 (NADH:ubiquinone oxidoreductase complex assembly factor 6): Fanconi renotubular syndrome 5 (OMIM:618913, 1/12)
- PIK3CA (phosphatidylinositol-4,5-bisphosphate 3-kinase catalytic subunit alpha): lung cancer (OMIM:211980)
- PPP2R1B (protein phosphatase 2 scaffold subunit Abeta): lung cancer (OMIM:211980)
- PRKAR1A (protein kinase cAMP-dependent type I regulatory subunit alpha): Adrenocortical carcinoma (ORPHA:1501, frequent)
- PRKN (parkin RBR E3 ubiquitin protein ligase): lung cancer (OMIM:211980)
- SLC67A1 (solute carrier family 67 member 1): lung cancer (OMIM:211980)
- TERT (telomerase reverse transcriptase): Adrenocortical carcinoma (ORPHA:1501, frequent)
- TP53 (tumor protein p53): Li-Fraumeni syndrome (OMIM:151623); Adrenocortical carcinoma (ORPHA:1501, frequent)
- ZNRF3 (zinc and ring finger 3): Adrenocortical carcinoma (ORPHA:1501, frequent)

Phenotype: Lung adenocarcinoma
Identifier: HP:0030078
Parent terms: is a Non-small cell lung carcinoma
